Gene list: L-162,313
Species: Homo sapiens
Database: Harmonizome dataset DGIdb Drug Targets 2026
Link: https://dgidb.org/results?searchType=drug&searchTerms=L-162,313
Set type: drug
Association: protein-drug associations by data aggregation and curation
Measurement: association by data aggregation

Genes (9):
AGTR1, NPSR1, USP1, ATXN2, ATAD5, KCNH2, CYP2C9, CYP1A2, CYP3A4
